Gene list: Bacterial nucleoid
Species: Homo sapiens
Database: Enrichr library Jensen COMPARTMENTS
Set type: proteins located in a subcellular compartment
Resource: http://compartments.jensenlab.org/

Genes (164):
TBC1D24, FPR2, ELAVL1, KIN, TWIST1, GCAT, RRM2, PAPOLB, PPP1R1B, A1BG, FBXW10, UGDH, SPINK1, YBX3, NEGR1, RPL26, CRIP3, KIR2DL1, SLC6A12, SLC25A5, CRLF1, TFF3, ANTXR2, SSBP1, RHBDF1,
SFTPA2, SLC6A19, SLC45A2, WDTC1, CYP27A1, UTS2R, EFS, OXT, ST8SIA2, KDM5D, GREM2, TECRL, HSA-MIR-885-5P, HS3ST2, CLEC4C, TNPO2, TCF20, RPS7, PLEKHO1, HSD11B2, PRNA, CTTNBP2, SLC24A1, SFRP4, SHMT2,
BIN2, SLC1A7, HSA-MIR-182-5P, TTR, FOXP3, LRBA, PPP1R8, AZIN2, CCAR1, EPRS1, TKT, NCAM1, SDCBP, PPARGC1B, GAD1, SIX3, TRIM47, SLCO2A1, PER1, COG6, PIEZO2, SERPINI1, SGSH, ZBTB20, NPTX2,
RIT1, DIO3, OSBPL2, FLNA, CASR, DARS2, HYLS1, TCOF1, TNFAIP6, HSA-MIR-542-5P, SPI1, BIN3, SFTPA1, MAT1A, SNHG14, FZD9, CHIA, RPL14, ARPP21, CLPP, SUGCT, FBXW10B, RHNO1, POLI, ORC1,
SLC6A13, PPP3R1, TNNT1, FAM20C, POLE2, SRPX2, TRN-GTT2, SORD, CLPB, BSCL2, CYB5A, ANP32A, NAA15, NOC2L, SCARNA13, OCM2, RNASE3, EXTL3, ICOSLG, TNPO1, RNF112, ATP6V0D1, PRELP, PGPEP1, LY86,
KIR2DL3, PRF1, FGD1, VIPR1, RAD51, HNRNPA1, H1-1, UAP1, UBAC1, NPPA, WNK1, NPPB, TOP1, MECP2, OCM, IL7R, RPS20, GLI3, DHX30, DARS1, TAPBP, DCAF6, ANOS1, NKRF, MMP8,
TWIST2, GPR162, NPEPPS, ELF3, TNFSF15, GNS, EMP1, TRHR, HSCB, GALK1, FPR3, SPIN1, FKBP4, DHX9
